Cell type: Myogenic progenitor cell, Heart muscle
Species: Homo sapiens
Database: CellMarker 2.0
Papers: Sequencing of a Chinese tetralogy of Fallot cohort reveals clustering mutations in myogenic heart progenitors. JCI insight 2021 (PMID 34905512)
Tissue: Heart muscle
Condition: normal

Marker genes (2):
- PDGFRA (platelet derived growth factor receptor alpha): experiment (PMID 34905512)
- ISL1 (ISL LIM homeobox 1): experiment (PMID 34905512)
